Organism: Homo sapiens
Source: ChEA3 tissue library, cervix
Content: genes co-expressed with the factor in samples of this tissue

Co-expressed genes (300):
NR4A1, RPSAP51, RP11-22B10.3, MAGEC2, OR6L2P, ATP8A2P2, MARK2P8, ATF3, TFAP2B, NR4A2, RP11-288K12.1, RP1-154J13.3, USP36, OMD, ZNF75BP, CTD-2522E6.4, DDX18P5, CA4, RP1-154J13.2, CTBP2P2, OR13Z3P, NANOGP4, ETF1P2, KNDC1, KRT17P1,
RP11-848G14.5, RP3-406C18.2, RLIMP1, RPL7L1P2, STXBP5L, RP11-767L7.1, OR13H1, TAS2R13, KCNK12, AC012066.1, ALDH7A1P1, RPL12P31, DUTP2, CLDN5, MIDEAS, MARK3P1, PHB1P19, CEP295NL, IQCJ-SCHIP1, DDI1, RP11-98J23.1, OPHN1, CPLX2, AP000563.2, PRELID1P3,
OGN, NDUFA9P1, RP11-1264N5.1, SNX18P10, RP13-39P12.2, GAPDHP39, GOLGA8N, ECM2, RP11-820K3.4, RWDD4P1, RP1-142F18.2, RP11-365D9.1, OR2B2, GOLGA8K, ACTL9, PLEKHG2, LDHAL6CP, TACR1, KCTD9P5, ARID1B, SMG1P4, RP11-974F13.5, RP11-1H8.1, LIPF, SNRPGP9,
OR51I2, POU5F2, NAV2, AC073091.2, GSTM3P2, AP004289.1, LAMA5, FOSB, RP11-129G17.2, OR8D2, PDCL3P5, ZBTB12BP, RP11-342F17.1, KRT8P38, INSYN2A, RBBP4P1, NFE2L3, RP11-173G21.1, AC002075.3, CH507-42P11.8, MTHFD1P1, CKMT2, OR7A19P, SLFNL1, DUSP1,
TRAPPC9, CFL1P7, LRP2BP, ZNF442, KNOP1P2, FGF13, FP325331.1, NDUFB4P2, LRRTM2, SNX18P25, CSRP1, LRRN3, RP11-186O14.7, OMG, RP5-916O11.3, EFCAB6, EED, C6orf163, RPL7P34, RP1-47A17.1, RP11-253M7.3, SFRP5, OR52D1, KYNU, SMG1P3,
RNF113B, NPIPB9, ZNF331, RP11-472I20.6, GGN, XRRA1, AC018463.4, GRAMD4P2, RP11-39E3.4, MORC4, RP11-470B22.1, POLE, SLC5A4, GAPDHP61, POTEC, INO80C, TMEM45A, HUNK, RIMKLB, NPAP1P3, ESYT3, SCUBE3, TSPYL6, ATP10B, NYAP2,
RP11-452G18.1, OR13K1P, CARS1, GOLGA8J, PKD1P1, CERS5, NANOGP10, SSBP2, FBLN7, SMAD2, WDR82P2, AKR7A2P1, RAD17P2, INTU, RP11-274J7.3, RP11-187E13.3, PLEKHG1, RP11-526D8.11, GOLGA8R, IFIT1P1, RP11-680L20.1, FRMD5, GS1-54N10.1, C2CD3, UNC80,
SOD2, NPIPA1, AC010240.2, SMG1, TRA2B, LINC02210, RP1-145M24.1, TVP23CP2, TBC1D10C, BLOC1S6, SPRN, PCNT, GOLGA8Q, AC097523.3, H2AP, RP11-85L21.5, CYB5R4, OR1AA1P, PABPC1P11, RP5-979D14.1, AP000769.1, TYRO3P, SUCLA2P2, YAF2, KRT20,
RPL7AP34, ZNF471, SRSF6, RP3-363L9.1, RP11-193I22.2, TAS2R30, CYB5R5, GOSR1, CLDN18, OR51J1, KRT17P2, RP11-102M11.1, CHRNA7, RP11-1023L17.2, ASB18, NEB, RP11-420A21.1, HSD17B2, RP11-124L9.2, EIF4HP2, OR4G1P, RP11-567O18.1, POU5F1P5, B3GAT1, KIR3DX1,
TBX3, EGR2, RBM22P1, AC019070.1, COL27A1, ERVW-1, WI2-88277B6.1, RP11-104C4.4, DDX12P, FSIP2, CCDC144A, CYSLTR1, BRD9, GS1-165B14.2, RPL17P17, FOS, ORC4, HSPBAP1, RP11-428P16.2, PPP1R10, TMEM182, EGR3, HELLS, KCNV2, WDR62,
CHCHD4P5, NCAPGP1, DCAF13P2, RP11-40A7.2, NCOA7, RP11-347C12.1, AP002962.1, ALG13, NPIPB4, CFAP69, FRK, RP1-224A6.8, ANGPTL7, TAS2R18P, LIPJ, MPV17L, FTO, HSPD1P11, SLC4A5, ANGPT2, CFLAR, FAM228B, YPEL1, BMP2, AVL9,
RP11-401G5.1, AP000347.2, SRMP2, RP3-477O4.5, PAPOLB, TOGARAM2, SMG1P1, CCDC122, AC003989.4, AC016549.1, ARF1P2, RGL4, POTEI, ADAMTS1, RP11-115A14.1, RP11-390P2.2, POU5F1P4, DZIP1L, SECISBP2, AC005042.2, RP11-205A8.3, EHMT1, CEP43, PRDM5, VPS26BP1

Transcription factor: NR4A3 (nuclear receptor subfamily 4 group A member 3)
